# cognitive disorder

Organism: Xenopus tropicalis
Source: Alliance of Genome Resources disease annotations
Further genes annotated only to more specific terms: 951
Evidence codes: IEA electronic annotation

A disease of mental health that affects cognitive functions including memory processing, perception and problem solving.

Associated genes (45):
- actr3 (ARP3 actin-related protein 3 homolog): marker via orthology, IEA based on Actr3 (Rno)
- adam10 (ADAM metallopeptidase domain 10): marker via orthology, IEA based on Adam10 (Rno)
- adipoq (adiponectin, C1Q and collagen domain containing): marker via orthology, IEA based on ADIPOQ (Hsa)
- apbb2 (amyloid beta precursor protein binding family B member 2): implicated via orthology, IEA based on APBB2 (Hsa)
- apoe (apolipoprotein E): implicated via orthology, IEA based on APOE (Hsa)
- app (amyloid beta precursor protein): marker via orthology, IEA based on App (Rno) | implicated via orthology, IEA based on APP (Hsa)
- bace1 (beta-site APP-cleaving enzyme 1): marker via orthology, IEA based on Bace1 (Rno)
- bdnf (brain-derived neurotrophic factor): implicated via orthology, IEA based on BDNF (Hsa) | marker via orthology, IEA based on Bdnf (Rno)
- cartpt (CART prepropeptide): marker via orthology, IEA based on Cartpt (Rno)
- chrna7 (cholinergic receptor, nicotinic alpha 7): implicated via orthology, IEA based on Chrna7 (Rno)
- comt (catechol-O-methyltransferase): implicated via orthology, IEA based on Comt (Mmu); IEA based on COMT (Hsa)
- comt.2 (catechol-O-methyltransferase gene 2): implicated via orthology, IEA based on COMT (Hsa); IEA based on Comt (Mmu)
- csf3 (colony stimulating factor 3): implicated via orthology, IEA based on CSF3 (Hsa)
- dbn1 (drebrin 1): marker via orthology, IEA based on DBN1 (Hsa), Dbn1 (Rno)
- esr2 (estrogen receptor 2): implicated via orthology, IEA based on ESR2 (Hsa)
- fgf2 (fibroblast growth factor 2): implicated via orthology, IEA based on FGF2 (Hsa)
- ghrh (growth hormone releasing hormone): implicated via orthology, IEA based on GHRH (Hsa)
- grin1 (glutamate ionotropic receptor NMDA type subunit 1): marker via orthology, IEA based on Grin1 (Rno)
- grin2a (glutamate receptor, ionotropic, N-methyl D-aspartate 2A): marker via orthology, IEA based on Grin2a (Rno)
- grin2b (glutamate receptor, ionotropic, N-methyl D-aspartate 2B): marker via orthology, IEA based on Grin2b (Rno)
- grm5 (glutamate receptor, metabotropic 5): implicated via orthology, IEA based on Grm5 (Rno)
- gsr (glutathione reductase): marker via orthology, IEA based on GSR (Hsa)
- hmgb1 (high mobility group box 1): marker via orthology, IEA based on Hmgb1 (Rno)
- hsp90aa1 (heat shock protein 90kDa alpha family class A member 1): marker via orthology, IEA based on HSP90AA1 (Hsa)
- htr7 (5-hydroxytryptamine (serotonin) receptor 7, adenylate cyclase-coupled): implicated via orthology, IEA based on Htr7 (Rno)
- il1b (interleukin 1 beta): implicated via orthology, IEA based on Il1b (Rno)
- irak1 (interleukin 1 receptor associated kinase 1): marker via orthology, IEA based on Irak1 (Rno)
- lamp2 (lysosomal-associated membrane protein 2): implicated via orthology, IEA based on Lamp2 (Rno)
- LOC100135405 (uncharacterized LOC100135405): implicated via orthology, IEA based on COMT (Hsa); IEA based on Comt (Mmu)
- LOC100489735 (matrix metalloproteinase-18): marker via orthology, IEA based on Mmp3 (Rno)
- LOC100491214 (matrix metalloproteinase-18): marker via orthology, IEA based on Mmp3 (Rno)
- LOC100491547 (matrix metalloproteinase-18): marker via orthology, IEA based on Mmp3 (Rno)
- LOC100498399 (catechol O-methyltransferase A): implicated via orthology, IEA based on Comt (Mmu)
- LOC105946938 (interleukin-1 beta-like): implicated via orthology, IEA based on Il1b (Rno)
- mapt (microtubule associated protein tau): implicated via orthology, IEA based on Mapt (Rno)
- mmp9.2 (matrix metallopeptidase 9 gene 2): marker via orthology, IEA based on Mmp9 (Rno)
- nkain2 (Sodium/potassium transporting ATPase interacting 2): implicated via orthology, IEA based on NKAIN2 (Hsa)
- nr3c1 (nuclear receptor subfamily 3 group C member 1): marker via orthology, IEA based on Nr3c1 (Rno)
- ntrk2 (neurotrophic receptor tyrosine kinase 2): implicated via orthology, IEA based on Ntrk2 (Rno)
- pparg (peroxisome proliferator activated receptor gamma): implicated via orthology, IEA based on PPARG (Hsa)
- ppp1r9b (protein phosphatase 1 regulatory subunit 9B): marker via orthology, IEA based on Ppp1r9b (Rno)
- ptger2 (prostaglandin E receptor 2): implicated via orthology, IEA based on Ptger2 (Rno)
- rela (RELA proto-oncogene, NF-kB subunit): marker via orthology, IEA based on Rela (Rno)
- scn8a (sodium channel, voltage gated, type VIII alpha subunit): implicated via orthology, IEA based on SCN8A (Hsa)
- tardbp (TAR DNA binding protein): marker via orthology, IEA based on TARDBP (Hsa)

Identifier: DOID:1561
Synonyms: Clerambault syndrome; cognition disorder; Cognition Disorders; cognitive disease; Delirium, Dementia, Amnestic, Cognitive Disorders; Kandinsky Syndrome
Parent terms: is a disease of mental health
Child terms with annotated genes: X-linked female-restricted neurodegenerative disorder with Parkinsonism and cognitive impairment (1); Huntington's disease-like 2 (1); hereditary spastic paraplegia 75 (1); amnestic disorder (16); Huntington's disease (134); dementia (621); anxiety disorder (97); psychotic disorder (272); mood disorder (264); subacute delirium (28); Cognitive Dysfunction (4)
